Organism: Macaca mulatta
Source: Gene Ontology annotations
Aspect: biological process
Evidence codes: IEA electronic annotation

Genes annotated directly: involved in, IEA (5):
CLOCK, CRY1, CRY2, PER1, PHB1

GO term: negative regulation of nuclear receptor-mediated glucocorticoid signaling pathway
Any process that stops, prevents or reduces the frequency, rate or extent of nuclear receptor-mediated glucocorticoid signaling pathway.
Identifier: GO:2000323
Synonyms: negative regulation of glucocorticoid receptor signaling pathway; negative regulation of glucocorticoid receptor signalling pathway
Parent terms: is a negative regulation of intracellular steroid hormone receptor signaling pathway; is a regulation of nuclear receptor-mediated glucocorticoid signaling pathway
Regulates: negatively regulates nuclear receptor-mediated glucocorticoid signaling pathway
